TRAFD1 (TRAF-type zinc finger domain containing 1)
Homo sapiens, ChEA3 tissue library, retina

Content: genes co-expressed with the factor in samples of this tissue

Co-expressed genes (300):
OPCML, SLC2A12, BEST1, TRPM3, SERPINE3, AHCYL2, SELENBP1, SERPINF1, SLC39A12, BMP7, MYRIP, TRPM1, HSDL2, TMEM235, NANOS1, DUSP4, STRIP2, TMEM98, LCNL1, PITPNA, SLC13A3, SLC6A13, PLAAT3, ERMN, FAM13A,
CRYL1, EPB41L4B, SLC46A1, TYRP1, C22orf31, STIM2, FLRT3, SESN3, S1PR5, ST6GALNAC2, TMEM14A, TGDS, ENPP2, PLD5, TBC1D14, BCO1, RHOBTB2, NOG, CSPG5, KCNQ1, CNPY4, INTS6, GSTA8P, SNTB1, MFAP3L,
RDH11, PEX5, SLC44A3, SLC7A2, COLEC12, TMEM59, REEP5, NCAM2, HRH2, MAGEH1, C1R, PRKCQ, NPFFR1, SOSTDC1, SLC16A14, SOX10, COX4I2, VPS33B, ALDH9A1, MITF, ASB12, ARNT2, SFTPD, MFRP, TMEM86A,
VWA5A, PDGFD, KLHDC8B, LHFPL6, NDUFA1, SLC16A1, MMEL1, SRP14, PTK2B, ADSS1, FOLR1, SRPRB, ERMP1, VGLL4, KCNJ13, HORMAD2, SMOC2, CLDN19, METTL24, STIM1, HOMER2, GULP1, APLP1, TRIM68, SDC2,
DUSP16, CDH3, PRMT6, ASAH1, COL8A2, SLC45A2, C14orf180, RNF103, PARM1, GDF11, DAAM2, ITGB8, PRSS33, FLVCR2, DENND1C, FAHD2CP, GNA14, TEX2, FEZ2, CLTRN, CPVL, GGA2, CYB5R1, TXNDC11, CTNNAL1,
PDPN, CLCN2, BTC, ST3GAL4, TTR, UNC5B, SLC4A5, OSBPL1A, CDH19, CPXM2, CST3, SERPINF2, MINDY1, ATRAID, PPP2R5A, C1S, SLC22A8, PMEL, SUCLG1, OR7E29P, ART5, BTD, STK24, HIBADH, PRR5,
CYB5R2, ERP44, LYRM9, HNF4A, RP11-889L3.4, SLC6A12, IFTAP, TTLL4, LAMA2, PLBD1, STARD7, GSTA1, RAB38, RCCD1, RP11-64B16.2, PLTP, H6PD, BDH2, PGAP2, RP11-644F5.10, MAN1C1, TRPV4, DIPK1A, CYP27A1, GOT2P2,
LINC03040, CFAP90, FRZB, ATP5MG, TMEM255A, CNGB3, AQP1, TSPAN15, CDO1, H1-9P, TSPAN5, IL34, TBPL1, PPFIBP2, CABCOCO1, LRRC20, ERLIN2, TOMM7, EPHX3, SLC22A6, TMEM125, NCCRP1, PLA1A, ZNF511-PRAP1, SLC30A10,
LMBRD1, CDR2, BAIAP2L2, TMEM35B, CRISPLD1, CD79A, COX7C, KATNA1, LCN12, SFRP5, SLC35G1, ZCCHC3, UQCRB, PTGDS, MROH7-TTC4, TMA7, GSPT2, TIMM8B, GAB1, LPCAT3, SELENOW, SLC7A8, UFC1, PTN, RNF13,
NOAZFP, RPS23P4, RBP1, RP11-468E2.1, FAM174B, PRDM16, CHKA, GSX2, AP1S2, XXBAC-B444P24.10, SNX25, PPP1R14A, CSF1R, GRAMD4, ARHGEF37, RDH5, LRAT, TMCO1, NCOA4, RWDD3, MYLIP, USP51, MOCS1, SCARB1, MRPS18A,
RAB27A, KREMEN1, GMPR2, APLN, CD79B, NSFL1C, RGL1, LIPE, TYR, KLHDC7A, CDHR5, TFEB, FAAH, ABCD3, IFI30, JAGN1, PLPP6, TSPAN6, RAB1A, TMBIM4, DHRS7B, LRRN2, DHRS3, NENF, FIS1,
ABCA2, ATP5PBP5, MYRF, TMEM8B, GCA, PPP1R13B, HDAC11, ALAS1, CLYBL, HMGB3P22, C16orf96, TM2D2, ENTPD8, SARAF, TMEM60, FGFR2, PIP4P2, TMEM109, SEMA4A, MAB21L2, PRDX4, SLC26A7, ADRA2C, SCGB1D2, CA9
